GO term: pre-mRNA intronic pyrimidine-rich binding
Species: Sus scrofa
Database: Gene Ontology annotations
Description: Binding to a pyrimidine-rich (CU-rich) intronic sequence of a pre-messenger RNA (pre-mRNA).
Identifier: GO:0097158
Synonyms: pre-messenger RNA intronic pyrimidine-rich binding
Parent terms: is a pre-mRNA intronic binding
Aspect: molecular function
Evidence codes: IEA electronic annotation

Genes annotated directly (1):
- ELAVL4 (ELAV like RNA binding protein 4): enables, IEA
